Organism: Rattus norvegicus
Source: Gene Ontology annotations
Aspect: biological process
Evidence codes: IDA direct assay; IMP mutant phenotype; ISO sequence orthology

Genes annotated directly (5):
- Kif14 (kinesin family member 14): acts upstream of or within, ISO
- Rdx (radixin): involved in, IMP (occurs in thyroid follicular cell; has input Rapgef3; has input Terf2ip; happens during cellular response to thyroid hormone stimulus; causally upstream of positive regulation of G1/S transition of mitotic cell cycle) PMID:21047789
- Timp2 (TIMP metallopeptidase inhibitor 2): involved in, IDA PMID:15901773
- Cbl (Cbl proto-oncogene): acts upstream of or within, ISO
- Cxcl13 (C-X-C motif chemokine ligand 13): involved in, ISO

GO term: regulation of Rap protein signal transduction
Any process that modulates the frequency, rate or extent of Rap protein signal transduction.
Identifier: GO:0032487
Parent terms: is a regulation of small GTPase mediated signal transduction
Regulates: regulates Rap protein signal transduction
